inositol oxygenase activity
Bos taurus, Gene Ontology annotations

Catalysis of the reaction: myo-inositol + O2 = D-glucuronate + H2O + H+.

Identifier: GO:0050113
Synonyms: myo-inositol oxygenase activity
Parent terms: is a monooxygenase activity; is a oxidoreductase activity, acting on single donors with incorporation of molecular oxygen
Aspect: molecular function
Evidence codes: IBA biological aspect of ancestor; IEA electronic annotation; ISS sequence or structural similarity

Genes annotated directly (1):
- MIOX (myo-inositol oxygenase): enables, IEA; ISS; IBA
